Phenotype: Flattened knee epiphyses
Species: Homo sapiens
Database: Human Phenotype Ontology gene annotations
Identifier: HP:0005715
Synonyms: Flattened end part of knee bone
Parent terms: is a Flattened epiphysis; is a Abnormal knee morphology

Genes with this phenotype in their diseases (1):
- COL9A2 (collagen type IX alpha 2 chain): epiphyseal dysplasia, multiple, 2 (OMIM:600204)
